glial cell differentiation involved in amphid sensory organ development
Caenorhabditis elegans, Gene Ontology annotations

The process in which a relatively unspecialized cell acquires the specialized features of a glial cell of the amphid sensory organ.

Identifier: GO:0003398
Parent terms: is a glial cell differentiation; part of amphid sensory organ development
Aspect: biological process
Evidence codes: IMP mutant phenotype

Genes annotated directly (1):
- lin-32 (Protein lin-32): involved in, IMP PMID:32665354
